triglyceride biosynthetic process (GO:0019432)
Rattus norvegicus, miEAA, GO Annotations indirect mature

microRNAs (1):
rno-miR-34a-5p
